# Biosynthesis of unsaturated fatty acids

Organism: Mus musculus
Source: miEAA, KEGG mature

microRNAs (93):
mmu-let-7e-5p, mmu-miR-1187, mmu-miR-1195, mmu-miR-1199-5p, mmu-miR-124-3p, mmu-miR-129-5p, mmu-miR-1306-5p, mmu-miR-132-3p, mmu-miR-135a-5p, mmu-miR-135b-5p, mmu-miR-136-5p, mmu-miR-139-5p, mmu-miR-143-3p, mmu-miR-149-5p, mmu-miR-15a-5p, mmu-miR-17-5p, mmu-miR-181a-5p, mmu-miR-188-5p, mmu-miR-1896, mmu-miR-1897-5p, mmu-miR-1900, mmu-miR-190a-5p, mmu-miR-190b-5p, mmu-miR-1927, mmu-miR-1929-5p,
mmu-miR-1954, mmu-miR-206-3p, mmu-miR-210-3p, mmu-miR-212-3p, mmu-miR-219a-5p, mmu-miR-223-3p, mmu-miR-24-3p, mmu-miR-26a-5p, mmu-miR-28a-5p, mmu-miR-297a-5p, mmu-miR-298-5p, mmu-miR-3059-5p, mmu-miR-3073a-5p, mmu-miR-3074-5p, mmu-miR-3078-5p, mmu-miR-3082-5p, mmu-miR-3089-5p, mmu-miR-3102-5p, mmu-miR-3105-5p, mmu-miR-324-3p, mmu-miR-340-5p, mmu-miR-3470a, mmu-miR-3473c, mmu-miR-3473d, mmu-miR-34b-5p,
mmu-miR-362-5p, mmu-miR-369-3p, mmu-miR-374c-5p, mmu-miR-377-3p, mmu-miR-3966, mmu-miR-3968, mmu-miR-425-5p, mmu-miR-466a-5p, mmu-miR-466d-5p, mmu-miR-466e-5p, mmu-miR-466f, mmu-miR-466h-3p, mmu-miR-466h-5p, mmu-miR-466i-5p, mmu-miR-466j, mmu-miR-466k, mmu-miR-466l-5p, mmu-miR-466m-5p, mmu-miR-466n-5p, mmu-miR-466p-5p, mmu-miR-470-5p, mmu-miR-483-5p, mmu-miR-494-3p, mmu-miR-5135, mmu-miR-541-5p,
mmu-miR-546, mmu-miR-665-3p, mmu-miR-667-3p, mmu-miR-669m-5p, mmu-miR-674-5p, mmu-miR-677-5p, mmu-miR-691, mmu-miR-692, mmu-miR-694, mmu-miR-708-5p, mmu-miR-709, mmu-miR-743a-3p, mmu-miR-743b-3p, mmu-miR-758-3p, mmu-miR-764-5p, mmu-miR-7b-5p, mmu-miR-804, mmu-miR-9-5p
